ZNF180 (zinc finger protein 180)
Homo sapiens, ChEA3 tissue library, lung

Content: genes co-expressed with the factor in samples of this tissue

Co-expressed genes (300):
RP5-1068B5.1, RP11-416L21.1, RPS24P8, KCTD9P2, OR7E39P, CLDN22, RPS24P6, RP11-758N13.3, KCTD9P4, OR7E43P, PFKFB1, SLC7A13, PIAS1, LDHBP1, RP11-244F12.1, DAPL1, CFAP418, SLC9B1, EXPH5, EPHA10, SKP1P1, RPL12P17, BTBD18, CHEK1, RP11-234N17.1,
RP3-393P12.1, KCNH6, TSLIG2, PRMT8, QTRT1, PGBD1, STKLD1, SCN3B, TLCD5, TTBK2, RP11-52B19.10, ZNF548, APTX, RP13-383K5.4, GARIN2, RPL12P10, PDCD7, BHMT, MED31, MTCO3P21, SFMBT1, SNRPFP1, NDUFS6, ZNF521, NPHS1,
CTD-2124B8.2, ETFA, CDKL5, GS1-309P15.4, CNPY4, AC063976.7, RP11-486A14.1, RP11-346D6.4, CC2D1A, CYP17A1, AIRE, TBX6, CAPNS2, POLM, FCF1P2, ALG1L9P, ZNF764, GPAM, ZNF2, AP000275.65, PSME3, CFAP299, ZNF613, HSPBAP1, ZNF90P1,
SPATA1, IFT22, ZNF594, LNPK, WDR5B, RP11-362F19.2, PPIL3, RP11-941H19.2, G6PC2, NCCRP1, MGC2752, RAD1, VSTM2A, MYOZ3, TRIM68, SEPTIN9, TERF1, SNAPC5, RP11-3D23.1, UBE2K, RP11-58E21.1, NDUFB5, RP11-531F16.3, TSEN15, SLC24A5,
LACTB, ZBTB24, TTLL2, FBXO43, PDHX, F2RL2, RPS25, SNRPF, ZBTB8B, GRM6, RPL31P2, NADK2, TYW3, ZNF747, RABEP2, PCDHB11, SPC25, TOR1A, RP11-492M23.2, ASB1, SPSB4, ZNF35, NIP7, HRAS, EIF2S2P4,
AC129778.2, ING1, ARID4B, RP1-283E3.4, EPM2AIP1, ZNF576, CACNG3, ZNF215, TMEM268, CYP8B1, POLA2, ATAD5, ZNF470, USP47, HOATZ, PPP1R8, ZIK1P1, RSPH3, SLC30A4, C6orf141, SNX31, BNIPL, CTB-50L17.14, ZNF321P, CMB9-22P13.1,
CCDC163, DHODH, CABYR, RAD9B, RP11-248J23.5, SLC13A5, KCTD18, RP11-805L22.2, TMEM220, ACAD8, GSTM1, MASP2, RPL7P41, SPACA6, C6orf163, ISLR2, FN3K, TMCO1, LEP, ART3, RPL21P119, EPHX4, TIAM2, GTF2IP11, FUT1,
ANAPC7, ANKAR, MARK3, GPX6, RPL10P3, CNBD2, ZNF766, FBXO45, PODNL1, ST13P5, ZNF641, SLC52A2, UBE2N, NUDT16L1, SNX29P2, PMCHL1, CASP6, MILR1, RP3-393E18.1, GAL3ST4, NR5A2, COG1, E2F5, RP11-274B21.2, MSRB2,
RP11-475C16.1, THUMPD2, CRYZL1, WNT9B, DND1, STAC2, SGO2, P3H4, RP11-1348G14.1, ETF1P2, LRWD1, KLF17, C1orf210, HMGA2, WDR76, OLAH, ATP1B3, ZWILCH, PXDN, FAM161A, PDP2, AKNAD1, FRG2, MED15, ZNF28,
ZNF844, NUP85, VAX1, ZNF566, SLC36A2, ZNF233, ZNF630, ZCRB1, CPT1C, BRI3BP, ZNF169, CCDC134, RPL21P131, SNRPD1, ZIM3, BRIP1, MRPS33, NKAPP1, ERGIC2, CCDC27, PAQR6, AL353898.1, ZNF543, ARSK, EEF1A1P19,
TMEM223, NSUN4, EEF1A1P22, RP11-819M15.2, LA16C-431H6.6, MAGED1, RXYLT1, DFFA, LY6G5B, RB1, NMT2, ZNF154, PARD6G, ZNF714, GPN2, DDX50P1, PCGF1, ATP7B, AC074019.2, RPS15AP40, SULT2A1, NLRX1, GPR12, PSPN, CRIPTO3,
PDE12, BMAL2, GBA2, LPAR3, CTD-2369P2.12, CSTF1, ZBTB6, AGPAT5, MOSMO, ACY1, NLRP11, SMIM19, CFAP97D1, UBAP1L, FGFBP3, KHK, NSG1, EFCAB11, RP11-339B9.1, ZNF207, VASH2, RPL21P135, PLEKHH1, BEX3, EBNA1BP2
